Disease: autosomal recessive nonsyndromic deafness 74
Species: Caenorhabditis elegans
Database: Alliance of Genome Resources disease annotations
Description: An autosomal recessive nonsyndromic deafness that has material basis in mutation in the MSRB3 gene on chromosome 12q14.
Identifier: DOID:0110523
Synonyms: autosomal recessive deafness 74; AUTOSOMAL RECESSIVE NONSYNDROMIC HEARING LOSS 74; DFNB74; MSRB3-RELATED CONDITION
Parent terms: is a autosomal recessive nonsyndromic deafness
Evidence codes: IEA electronic annotation

Associated genes (1):
- F44E2.6 (Peptide-methionine (R)-S-oxide reductase;putative methionine-R-sulfoxide reductase B): implicated via orthology, IEA based on MSRB3 (Hsa), Msrb3 (Mmu)
